Relations of Homo sapiens NAT16 in curated interaction databases, through Pathway Commons

NAT16 interacts with CCT6A (IntAct/BioGRID) [PMID 28514442]; FUT1 (BioGRID) [PMID 33961781]; GNB2 (IntAct/BioGRID) [PMID 28514442]; HSPA8 (BioGRID) [PMID 33961781]; METTL2B (IntAct/BioGRID) [PMID 28514442, 33961781]; NOD2 (BioGRID) [PMID 22607974]; RBM12 (IntAct/BioGRID) [PMID 28514442, 33961781]; RIPK2 (BioGRID) [PMID 22607974]; STUB1 (IntAct/BioGRID) [PMID 28514442]; TIGD3 (IntAct/BioGRID) [PMID 28514442, 33961781].